Organism: Homo sapiens
Source: Enrichr library DisGeNET
Set type: genes associated with a disease
Resource: https://www.disgenet.org

Genes (33):
- EPHB2 (EPH receptor B2)
- UTRN (utrophin)
- VPS35 (VPS35 retromer complex component)
- POLDIP2 (DNA polymerase delta interacting protein 2)
- BAP1 (BRCA1 associated deubiquitinase 1)
- RNF19A (ring finger protein 19A, RBR E3 ubiquitin protein ligase)
- MAPK8 (mitogen-activated protein kinase 8)
- AIMP2 (aminoacyl tRNA synthetase complex interacting multifunctional protein 2)
- CRMP1 (collapsin response mediator protein 1)
- AHSA1 (activator of HSP90 ATPase activity 1)
- PDSS2 (decaprenyl diphosphate synthase subunit 2)
- HSPB2 (heat shock protein family B (small) member 2)
- YWHAH (tyrosine 3-monooxygenase/tryptophan 5-monooxygenase activation protein eta)
- DNM1L (dynamin 1L)
- ICAM1 (intercellular adhesion molecule 1)
- NR4A2 (nuclear receptor subfamily 4 group A member 2)
- MAPK14 (mitogen-activated protein kinase 14)
- GSK3B (glycogen synthase kinase 3 beta)
- LRRK2 (leucine rich repeat kinase 2)
- LRRK1 (leucine rich repeat kinase 1)
- EIF4G1 (eukaryotic translation initiation factor 4 gamma 1)
- SNCA (synuclein alpha)
- CRK (CRK proto-oncogene, adaptor protein)
- MAPK1 (mitogen-activated protein kinase 1)
- DENR (density regulated re-initiation and release factor)
- DAPK2 (death associated protein kinase 2)
- HSPB1 (heat shock protein family B (small) member 1)
- HSPB3 (heat shock protein family B (small) member 3)
- GRAP2 (GRB2 related adaptor protein 2)
- CHCHD2 (coiled-coil-helix-coiled-coil-helix domain containing 2)
- TGFA (transforming growth factor alpha)
- GATA2 (GATA binding protein 2)
- DNAJC13 (DnaJ heat shock protein family (Hsp40) member C13)

Set: Parkinson Disease, Familial, Type 1
